# nucleoside triphosphate catabolic process

Organism: Arabidopsis thaliana
Source: Gene Ontology annotations
Aspect: biological process
Evidence codes: IEA electronic annotation

The chemical reactions and pathways resulting in the breakdown of a nucleoside triphosphate, a compound consisting of a nucleobase linked to a deoxyribose or ribose sugar esterified with triphosphate on the sugar.

Genes annotated directly (2):
- AT3G25400 (dCTP pyrophosphatase-like protein): involved in, IEA
- AT4G13720 (Inosine triphosphate pyrophosphatase family protein): involved in, IEA

Identifier: GO:0009143
Synonyms: nucleoside triphosphate breakdown; nucleoside triphosphate catabolism; nucleoside triphosphate degradation
Parent terms: is a catabolic process; is a nucleoside triphosphate metabolic process
